Malignant Paraganglionic Neoplasm
Homo sapiens, Harmonizome dataset DisGeNET Gene-Disease Associations

Link: https://www.disgenet.org/browser/0/1/0/C1533592
Set type: disease
Association: gene-disease associations curated from genetic association studies
Measurement: genetic association by data aggregation from genome-wide association and other genetic association studies

Genes (8):
SDHB, SORD, SST, SDHA, EGLN1, SARDH, SDS, SDHD
